Gene list: PMC6547541-13059 2019 1713 MOESM2 ESM.xlsx-PageRank DN-Unnamed 25
Species: Homo sapiens
Database: Enrichr library Rummagene signatures
Study: PMC6547541
Set type: gene sets mined from supplementary tables of open-access papers
Resource: https://rummagene.com/

Labelled down (291):
BUD23, CAMK1, CAMTA1, CCNE1, CDC34, CDC37, CDC6, CDK9, CDX2, CEBPG, CHD8, CILK1, CRTC2, CRY2, CTDSP1, CTH, CTNNBIP1, DAXX, DDX6, DNAJC2, DNM2, DOT1L, E2F3, EEF2, EEFSEC,
EGFR, EGLN2, EIF2AK3, EIF2AK4, EIF5, ELAVL1, ELP1, EP300, ERCC3, ERF, ERP29, ESR1, ETS1, EXOSC5, F12, F2RL1, FABP4, FBXW11, FGF10, FKBP8, FZD2, FZD5, GATC, GPRC5C, GSPT1,
GTF2H4, H1-2, H2AC4, H2AC8, HAMP, HCFC1, HGS, HIF1A, HINT1, HIRA, HMG20B, HMGA1, HMGXB3, HNRNPA0, HNRNPAB, HOXB2, HSBP1, IGF2, ILK, INPPL1, IRAK1, IREB2, IRF6, IRF7, ITGA6,
JUN, KANK2, KAT5, KDM2A, KDM5C, KDM6A, KHSRP, KLF6, LEFTY1, LEPR, LMNA, LTF, MAF1, MAN2B1, MAP2K3, MAP3K5, MAVS, MECP2, MED1, MED10, MED12, MED25, MEGF8, MET, MKKS,
MKNK2, MLLT1, MN1, MNAT1, MNDA, MNT, MORF4L1, MPV17L2, MRTFB, MTA1, MTA2, MYBBP1A, MYBL2, NAA60, NCOA2, NEDD4L, NFE2L3, NFIA, NFKB2, NFKBIL1, NFYC, NKX6-1, NME1-NME2, NME2, NME2P1,
NOP2, NOS1, NPAS2, NPNT, NR2F2, NR2F6, NR5A2, NSD3, OLIG1, ONECUT1, OTX1, OVOL1, P2RY1, PARP10, PATZ1, PAWR, PBX1, PCK1, PDPK1, PDPK2P, PFDN1, PIM1, PINK1, PIR, PIWIL2,
PIWIL4, PKIG, PLA2G10, PLA2G1B, PNRC1, POFUT1, POLD1, POLR2H, POM121, POM121B, POM121C, POU2AF1, POU6F2, PPRC1, PRCC, PRKCSH, PRKD2, PRKDC, PROX1, PRR13, PSMB10, PTGES2, PTK2B, PTPA, PTPN22,
PYHIN1, RAB27A, RAF1, RALY, RB1CC1, RBM14, RBM14-RBM4, RBM15B, RBPJ, RBPMS2, RBX1, REL, RGS2, RHOG, RLIM, RNF25, RNF40, RNF41, RPL39, RPL7, RPL9, RPLP0, RPLP0P6, RPS2, RPS6KB2,
RTF1, RUVBL2, S1PR1, SAFB2, SALL2, SAMHD1, SATB1, SCAP, SCRT2, SEC16B, SETD7, SFPQ, SIRT6, SIX3, SLC9A1, SMAD1, SMAD6, SMARCA2, SMARCB1, SMARCD1, SMARCD3, SMG5, SMO, SMYD3, SNRNP70,
SNRPA, SORBS3, SOX8, SPRED2, SRPK1, SRSF9, SSB, STAT1, STRAP, SUB1, SUPT5H, TADA3, TAF11, TAF15, TAF6, TAF8, TARBP2, TBL1X, TBL1Y, TCEA3, TCF19, TCF3, TEAD4, TET2, TFPT,
TGIF2, THRAP3, TICAM1, TIPARP, TNFRSF1B, TNFSF13, TNIP2, TOB2, TP53INP1, TRADD, TRIB2, TRIM24, TRIM38, TRIM62, TRIM8, TSKU, TSPAN8, U2AF2, USP16, VARS2, WDR5, WWC1, XRCC6, YAP1, ZBTB16,
ZBTB7A, ZFHX3, ZFP36, ZMIZ2, ZNF205, ZNF219, ZNF324, ZNF324B, ZNF362, ZNF444, ZNF524, ZNF598, ZNF629, ZNF710, ZNF768, ZNF775
